Organism: Homo sapiens
Source: miEAA, NPInter mature

microRNAs (19):
- hsa-miR-124-3p
- hsa-miR-1265
- hsa-miR-297
- hsa-miR-3065-3p
- hsa-miR-3158-3p
- hsa-miR-3171
- hsa-miR-34b-3p
- hsa-miR-449c-3p
- hsa-miR-495-3p
- hsa-miR-506-3p
- hsa-miR-520d-3p
- hsa-miR-524-3p
- hsa-miR-548p
- hsa-miR-556-3p
- hsa-miR-589-3p
- hsa-miR-630
- hsa-miR-7-1-3p
- hsa-miR-7-2-3p
- hsa-miR-96-3p

microRNA set: TAPBPL
